Gene list: Amphetamine
Species: Homo sapiens
Database: Harmonizome dataset CTD Gene-Chemical Interactions
Description: An amphetamine, the parent of the class of amphetamines, having the structure 1-phenylpropan-2-amine. It exists as a racemate. (Chemical Entities of Biological Interest Ontology, CHEBI_2679)
Link: http://ctdbase.org/detail.go?type=chem&acc=D000661
Set type: chemical
Association: gene-chemical associations by manual literature curation
Measurement: association by literature curation

Genes (104):
ADORA2A, ADRA1D, ADRA2C, AKT1, ALAD, ALDH1A1, ANXA7, ARC, ASIC1, ASIC2, ATP5F1A, ATP5F1D, BAX, BCL2, BDNF, CACNA1C, CACNA1D, CALB2, CASP2, CASP3, CASP9, CAT, CCKBR, CCT2, CHRM1,
CHRM5, CKB, COMT, COPS5, CREB1, CREM, CRH, CRHR2, CSNK1E, CTNNB1, CYP19A1, CYP1A2, CYP2B6, CYP2D6, CYP3A4, DBN1, DRD1, DRD2, DRD3, DRD5, DUSP1, ELK1, ENO2, ERP29, F2,
F3, FAH, FGF2, FOS, FOSB, FOSL1, FOSL2, GABBR2, GABRA1, GABRG2, GAD1, GDNF, GFAP, GJA1, GNAZ, GRIN1, GRIN2B, GRM5, GSK3A, GSK3B, HCRTR1, HDAC1, HINT1, HTR1B, JUN,
JUNB, JUND, KCNA1, MAOB, MAPK1, MAPK3, MAPK8, MDK, NACC1, NPY, NR1I2, NTF3, PARK7, PRKAR2A, PRKCA, PRKN, PTN, PVALB, RAN, RGS9, SLC18A2, SLC6A2, SLC6A3, SLC6A9, SOD1,
TFPI, TH, TNF, TREX1
